Sorangium cellulosum: curated Gene Ontology annotations
Source: UniProt-GOA
Evidence codes: IDA direct assay; NAS non-traceable author statement

oxidoreductase activity, acting on paired donors, with incorporation or reduction of molecular oxygen (molecular function, GO:0016705)
- cyp167A1 (Epothilone C/D epoxidase): enables, NAS PMID:10831849

epothilone biosynthetic process (biological process, GO:0050814)
- cyp167A1: involved in, IDA PMID:10831849
